ZNF670
Homo sapiens, miEAA, miRTarBase mature

microRNAs (21):
- hsa-miR-3941
- hsa-miR-603
- hsa-miR-8485
- hsa-miR-329-3p
- hsa-miR-5589-5p
- hsa-miR-18b-5p
- hsa-miR-153-5p
- hsa-miR-6890-3p
- hsa-miR-4305
- hsa-miR-362-3p
- hsa-miR-4680-5p
- hsa-miR-4482-5p
- hsa-miR-493-3p
- hsa-miR-6849-3p
- hsa-miR-3130-5p
- hsa-miR-1250-3p
- hsa-miR-634
- hsa-miR-18a-5p
- hsa-miR-4735-3p
- hsa-miR-4731-5p
- hsa-miR-4643
